# Kidney-L3-Medullary Thick Ascending Limb

Organism: Homo sapiens
Source: Enrichr library Azimuth 2023
Set type: marker genes of a cell type
Resource: https://azimuth.hubmapconsortium.org/

Genes (9):
- ATP1A1 (ATPase Na+/K+ transporting subunit alpha 1)
- ATP1B1 (ATPase Na+/K+ transporting subunit beta 1)
- CACNA2D3 (calcium voltage-gated channel auxiliary subunit alpha2delta 3)
- EGF (epidermal growth factor)
- ESRRB (estrogen related receptor beta)
- ESRRG (estrogen related receptor gamma)
- LINC01762 (long independently transcribed non-coding RNA 1762)
- PTGER3 (prostaglandin E receptor 3)
- SLC12A1 (solute carrier family 12 member 1)
